# Regulation of Vasculogenesis (GO:2001212)

Organism: Homo sapiens
Source: Enrichr library GO Biological Process 2026
Set type: genes annotated to a Gene Ontology biological process
Resource: http://www.geneontology.org/

Genes (18):
ELMO1, HIF1AN, CEACAM1, RAP1A, ELMO3, KDR, TMEM100, HEY1, CD34, RTN4, ELMO2, ASB4, DSP, RIN2, RAPGEF2, RRAS, EMP2, HEY2
